GO term: regulation of serotonin uptake
Species: Gallus gallus
Database: Gene Ontology annotations
Description: Any process that modulates the frequency, rate or extent of the directed movement of the monoamine neurotransmitter serotonin into a cell.
Identifier: GO:0051611
Synonyms: regulation of 5-HT uptake; regulation of 5-hydroxytryptamine uptake; regulation of 5HT uptake; regulation of serotonin import
Parent terms: is a regulation of neurotransmitter uptake
Regulates: regulates serotonin uptake
Child terms with annotated genes: negative regulation of serotonin uptake (1)
Aspect: biological process
Evidence codes: IEA electronic annotation

Genes annotated directly (1):
- ITGB3 (integrin subunit beta 3): involved in, IEA

Further genes annotated to more specific terms (1):
- NOS1 (nitric oxide synthase 1)
